# CB-7627

Organism: Homo sapiens
Source: Probes & Drugs

Targets (4):
- CYP17A1 (cytochrome P450 family 17 subfamily A member 1): biochemical pActivity 8.1
- CYP21A2 (cytochrome P450 family 21 subfamily A member 2): biochemical pActivity 9.15
- SRD5A1 (steroid 5 alpha-reductase 1): biochemical pActivity 5.0
- SRD5A2 (steroid 5 alpha-reductase 2): biochemical pActivity 5.0
